GO term: leucyl-tRNA--protein transferase activity
Species: Escherichia coli K-12
Database: Gene Ontology annotations
Description: Catalysis of the reaction: L-leucyl-tRNA(Leu) + N-terminal L-arginyl-[protein] = H+ + N-terminal L-leucyl-L-arginyl-[protein] + tRNA(Leu). Can also transfer the leucyl residue on an N-terminal L-lysyl residue.
Identifier: GO:0008914
Parent terms: is a aminoacyltransferase activity; is a catalytic activity, acting on a protein; is a catalytic activity, acting on a tRNA
Aspect: molecular function
Evidence codes: IBA biological aspect of ancestor; IDA direct assay; IEA electronic annotation

Genes annotated directly (1):
- aat (leucyl/phenylalanyl-tRNA--protein transferase): enables, IDA PMID:4909560; IDA PMID:7657641; IEA; IBA
